# serine hydrolase activity

Organism: Xenopus tropicalis
Source: Gene Ontology annotations
Aspect: molecular function
Evidence codes: IBA biological aspect of ancestor

Catalysis of the hydrolysis of a substrate by a catalytic mechanism that involves a catalytic triad consisting of a serine nucleophile that is activated by a proton relay involving an acidic residue (e.g. aspartate or glutamate) and a basic residue (usually histidine).

Genes annotated directly (1):
- bphl (biphenyl hydrolase-like (serine hydrolase)): enables, IBA

Further genes annotated to more specific terms (221):
LOC101734975, LOC108647852, LOC100490933, hpn, LOC101733125, LOC100493708, ela3b, cela1.5, csmd2, LOC116408747, tmprss12, cfi, LOC116407687, tpsb2, LOC496623, prtn3l.2, LOC116408579, tmprss6, tmprss15, csmd1, XB5758585, f10, tpsab1, dpp10, scpep1,
c2, cela1.4, LOC116407774, LOC116407662, f7, prep, prss1, ctrb1.2, tmprss2.13, LOC116408580, tmprss2.7, ctrb1, clpp, LOC100485189, LOC101732176, prss35, prss36, proc.2, htra2, ctrb2, gzmak, cela1.2, pcsk1, apeh, masp1,
c1r, LOC116412105, LOC101730792, hgf, LOC100495333, prss29, prss12, LOC101733280, LOC116407648, prss53, masp2, LOC116412106, LOC100487305, prss57l, fap, cela1, XB5723326, pcsk9, LOC116412104, f2, LOC116408674, plat, sec11c, corin, tmprss2.5,
prcp, klkb1, LOC101734670, tmprss2.11, mst1, klk1, tmprss2.15, tmprss2.14, c1s, XB987369, ovch1, acr.4, LOC100497024, tpp2, LOC548809, LOC100491119, XB5962685, LOC595077, prss8, LOC108648818, LOC496633, tmprss9, cela3a, prss2, pcsk7,
tmprss2.2, tysnd1, cela3a.2, f9, csmd3, prss27, prtn3, pcsk4, tmprss11f, LOC101733035, LOC100487784, pcsk2, LOC116411715, parl, LOC116408578, f12, proz, prss16, LOC116406450, lonp1, rhbdl3, rhbdd2, immp2l, prss56, LOC116411577,
LOC116407688, ctrc, ctsa, prss3, mbtps1, cfb, LOC116408790, ovch2, ctrl, plg, LOC100494977, LOC100497408, dpp4, anos1, acr.2, LOC100498083, tmprss2.6, LOC100495222, tmprss4, tpp1, cpvl, sec11a, klk15, LOC101732810, rhbdf1,
rhbdl1, LOC116410840, LOC101734343, LOC100498609, LOC100497505, st14, tmprss3, prss8l.5 loc108703873, LOC116412122, LOC101733979, LOC101732036, LOC108648789, dpp6, LOC100485347, cfd, LOC100494627, LOC116407686, immp1l, LOC100490788, htra3, tmprss2.12, LOC116407646, cela2a, LOC116408748, ovch2l,
try10, LOC101730988, hgfac, htra1, proc, tpsg1, prss23, rhbdd1, prss27.3 (prov), LOC105948396, dpp8, rbp3, LOC100487533, pcsk5, LOC100494613, ctsg, gzma, pcsk6, dpepe, ctrb2.2, LOC101732100, LOC101731233, cela1.6, gzmh, LOC100498532,
c1rl, tp63, LOC116408581, tmprss13, prss1.2, cbl, LOC116407647, furin, rhbdl2, LOC105945797, XB5892359, LOC116412071, dpp9, tmprss2, prepl, LOC100495541, lonp2, LOC101730924, LOC116407645, htra4, XB5767034

Identifier: GO:0017171
Parent terms: is a hydrolase activity
Child terms with annotated genes: serine-type peptidase activity (221)
